Organism: Homo sapiens
Source: Enrichr library Rare Diseases AutoRIF Gene Lists
Set type: genes associated with a disease
Resource: https://amp.pharm.mssm.edu/geneshot/

Genes (103):
- PDC (phosducin)
- RAN (RAN, member RAS oncogene family)
- TANK (TRAF family member associated NFKB activator)
- BICD2 (BICD cargo adaptor 2)
- HNRNPA1 (heterogeneous nuclear ribonucleoprotein A1)
- MIP (major intrinsic protein of lens fiber)
- SPG11 (SPG11 vesicle trafficking associated, spatacsin)
- C9orf72 (C9orf72-SMCR8 complex subunit)
- CHCHD10 (coiled-coil-helix-coiled-coil-helix domain containing 10)
- CD14 (CD14 molecule)
- CHAT (choline O-acetyltransferase)
- C2 (complement C2)
- FUS (FUS DNA/RNA binding protein)
- OLIG2 (oligodendrocyte transcription factor 2)
- ADM (adrenomedullin)
- TAF15 (TATA-box binding protein associated factor 15)
- NOTO (notochord homeobox)
- DYNC1H1 (dynein cytoplasmic 1 heavy chain 1)
- LRRK2 (leucine rich repeat kinase 2)
- ACE (angiotensin I converting enzyme)
- AIF1 (allograft inflammatory factor 1)
- ATXN2 (ataxin 2)
- MARCO (macrophage receptor with collagenous structure)
- PRKN (parkin RBR E3 ubiquitin protein ligase)
- VAPB (VAMP associated protein B and C)
- CD4 (CD4 molecule)
- GAN (gigaxonin)
- SLC52A2 (solute carrier family 52 member 2)
- KY (kyphoscoliosis peptidase)
- SQSTM1 (sequestosome 1)
- GFAP (glial fibrillary acidic protein)
- DMD (dystrophin)
- MTOR (mechanistic target of rapamycin kinase)
- SMN1 (survival of motor neuron 1, telomeric)
- C3 (complement C3)
- TBK1 (TANK binding kinase 1)
- UBC (ubiquitin C)
- C9 (complement C9)
- CA1 (carbonic anhydrase 1)
- BAD (BCL2 associated agonist of cell death)
- MATR3 (matrin 3)
- COIL (coilin)
- SNCA (synuclein alpha)
- KIT (KIT proto-oncogene, receptor tyrosine kinase)
- SHH (sonic hedgehog signaling molecule)
- PINK1 (PTEN induced kinase 1)
- C6 (complement C6)
- ANG (angiogenin)
- CHMP2B (charged multivesicular body protein 2B)
- SLC1A2 (solute carrier family 1 member 2)
- NAIP (NLR family apoptosis inhibitory protein)
- IGHMBP2 (immunoglobulin mu DNA binding protein 2)
- TG (thyroglobulin)
- MUSK (muscle associated receptor tyrosine kinase)
- SLC52A3 (solute carrier family 52 member 3)
- PTEN (phosphatase and tensin homolog)
- HNRNPA2B1 (heterogeneous nuclear ribonucleoprotein A2/B1)
- PLS3 (plastin 3)
- HP (haptoglobin)
- RHO (rhodopsin)
- OPTN (optineurin)
- APP (amyloid beta precursor protein)
- SOD1 (superoxide dismutase 1)
- BDNF (brain derived neurotrophic factor)
- DCTN1 (dynactin subunit 1)
- UBQLN2 (ubiquilin 2)
- TARDBP (TAR DNA binding protein)
- TGFB1 (transforming growth factor beta 1)
- CASP3 (caspase 3)
- REN (renin)
- HSPB1 (heat shock protein family B (small) member 1)
- SIGMAR1 (sigma receptor chaperone 1)
- PFN1 (profilin 1)
- SOX2 (SRY-box transcription factor 2)
- VCP (valosin containing protein)
- VIT (vitrin)
- NGF (nerve growth factor)
- C7 (complement C7)
- ALS2 (alsin Rho guanine nucleotide exchange factor ALS2)
- SMN2 (survival of motor neuron 2, centromeric)
- MSC (musculin)
- MFN2 (mitofusin 2)
- SLA (Src like adaptor)
- TNF (tumor necrosis factor)
- CA2 (carbonic anhydrase 2)
- APOE (apolipoprotein E)
- FAS (Fas cell surface death receptor)
- STAR (steroidogenic acute regulatory protein)
- PGC (progastricsin)
- HTT (huntingtin)
- SETX (senataxin)
- POLE (DNA polymerase epsilon, catalytic subunit)
- CBS (cystathionine beta-synthase)
- ARC (activity regulated cytoskeleton associated protein)
- MAPT (microtubule associated protein tau)
- GPI (glucose-6-phosphate isomerase)
- BAX (BCL2 associated X, apoptosis regulator)
- NFE2L2 (NFE2 like bZIP transcription factor 2)
- C5 (complement C5)
- MSN (moesin)
- GRN (granulin precursor)
- HEBP1 (heme binding protein 1)
- GDNF (glial cell derived neurotrophic factor)

Gene set: Primary lateral sclerosis
